Klk7
Mus musculus, miEAA, NPInter mature

microRNAs (12):
- mmu-miR-1839-3p
- mmu-miR-1898
- mmu-miR-18b-5p
- mmu-miR-20a-3p
- mmu-miR-223-3p
- mmu-miR-29b-1-5p
- mmu-miR-450b-3p
- mmu-miR-466h-5p
- mmu-miR-466j
- mmu-miR-540-3p
- mmu-miR-684
- mmu-miR-764-3p
